# vaginal discharge

Organism: Homo sapiens
Source: Harmonizome dataset DISEASES Text-mining Gene-Disease Association Evidence Scores
Set type: disease
Association: gene-disease associations from automated text-mining of biomedical literature
Measurement: association by text-mining

Genes (77):
- DSPP (dentin sialophosphoprotein)
- TXNL4B (thioredoxin like 4B)
- HP (haptoglobin)
- HPR (haptoglobin-related protein)
- KIF22 (kinesin family member 22)
- IFI30 (IFI30 lysosomal thiol reductase)
- ACSBG1 (acyl-CoA synthetase bubblegum family member 1)
- EXTL3 (exostosin like glycosyltransferase 3)
- ESR1 (estrogen receptor 1)
- OAZ3 (ornithine decarboxylase antizyme 3)
- PRAMEF12 (PRAME family member 12)
- PGF (placental growth factor)
- LARS1 (leucyl-tRNA synthetase 1)
- ZBTB32 (zinc finger and BTB domain containing 32)
- SP8 (Sp8 transcription factor)
- GNRH2 (gonadotropin releasing hormone 2)
- GYPC (glycophorin C (Gerbich blood group))
- SERPINA9 (serpin family A member 9)
- NRIP1 (nuclear receptor interacting protein 1)
- DEFA5 (defensin alpha 5)
- OR10T2 (olfactory receptor family 10 subfamily T member 2)
- BMX (BMX non-receptor tyrosine kinase)
- ATAD2 (ATPase family AAA domain containing 2)
- FLNA (filamin A)
- REV1 (REV1 DNA directed polymerase)
- DYNC1I2 (dynein cytoplasmic 1 intermediate chain 2)
- GNRH1 (gonadotropin releasing hormone 1)
- DFFB (DNA fragmentation factor subunit beta)
- ATAD3A (ATPase family AAA domain containing 3A)
- MUC6 (mucin 6, oligomeric mucus/gel-forming (gene/pseudogene))
- TNNT1 (troponin T1, slow skeletal type)
- NPTXR (neuronal pentraxin receptor)
- EZR (ezrin)
- OR6B2 (olfactory receptor family 6 subfamily B member 2)
- BMP2K (BMP2 inducible kinase)
- STC1 (stanniocalcin 1)
- GRHL1 (grainyhead like transcription factor 1)
- CRP (C-reactive protein)
- CACNA1B (calcium voltage-gated channel subunit alpha1 B)
- TBX3 (T-box transcription factor 3)
- SRPX2 (sushi repeat containing protein X-linked 2)
- SNRPD1 (small nuclear ribonucleoprotein D1 polypeptide)
- CD4 (CD4 molecule)
- DEFB1 (defensin beta 1)
- CAT (catalase)
- FN1 (fibronectin 1)
- OR10K1 (olfactory receptor family 10 subfamily K member 1)
- LAP3 (leucine aminopeptidase 3)
- DAND5 (DAN domain BMP antagonist family member 5)
- NAA50 (N-alpha-acetyltransferase 50, NatE catalytic subunit)
- TP53 (tumor protein p53)
- PRDX6 (peroxiredoxin 6)
- HES5 (hes family bHLH transcription factor 5)
- HSPA9 (heat shock protein family A (Hsp70) member 9)
- RER1 (retention in endoplasmic reticulum sorting receptor 1)
- SHBG (sex hormone binding globulin)
- SERPINB6 (serpin family B member 6)
- FBXO17 (F-box protein 17)
- CHRFAM7A (CHRNA7 (exons 5-10) and FAM7A (exons A-E) fusion)
- SP6 (Sp6 transcription factor)
- SPTB (spectrin beta, erythrocytic)
- MUC5B (mucin 5B, oligomeric mucus/gel-forming)
- PAX7 (paired box 7)
- CA1 (carbonic anhydrase 1)
- GP5 (glycoprotein V platelet)
- SLC18A2 (solute carrier family 18 member A2)
- SPTA1 (spectrin alpha, erythrocytic 1)
- OR4F29 (olfactory receptor family 4 subfamily F member 29)
- PER1 (period circadian regulator 1)
- SERPINA7 (serpin family A member 7)
- IGF1 (insulin like growth factor 1)
- SLC5A7 (solute carrier family 5 member 7)
- KRT7 (keratin 7)
- TSPO (translocator protein)
- TNF (tumor necrosis factor)
- NFKBIA (NFKB inhibitor alpha)
- PTGS2 (prostaglandin-endoperoxide synthase 2)
